GO term: epithelial fluid transport
Species: Caenorhabditis elegans
Database: Gene Ontology annotations
Description: The directed movement of fluid across epithelia.
Identifier: GO:0042045
Parent terms: is a fluid transport; is a transepithelial transport
Aspect: biological process
Evidence codes: IEA electronic annotation

Genes annotated directly (2):
- unc-2 (Voltage-dependent calcium channel type A subunit alpha-1): involved in, IEA
- egl-19 (Voltage-dependent L-type calcium channel subunit alpha): involved in, IEA
